Pathway: Aspirin ADME
Species: Rattus norvegicus
Database: Reactome, Enrichment Map gene sets
Identifier: 10184783
Note: members projected from human orthologs

Genes (39):
Abcc2 Abcc3 Acsm2 Acsm4 Acsm5 Alb Bche Bsg Ces1d Ces2b Cyp2c66 Cyp2d4 Cyp2e1 Cyp3a18 Cyp3a2 Cyp3a23-3a1 Cyp3a62 Cyp3a9 Glyat Glyatl3 Slc16a1 Slc22a7 Slco2b1 Ugt1a1 Ugt1a2
Ugt1a3 Ugt1a5 Ugt1a6 Ugt1a7 Ugt1a8 Ugt2a1 Ugt2b Ugt2b1 Ugt2b15 Ugt2b17 Ugt2b34l1 Ugt2b37 Ugt2b7 Ugt3a1
